early-onset calcifying leukoencephalopathy-skeletal dysplasia
Homo sapiens, GenCC gene-disease validity submissions

Identifier: MONDO:0034143

Genes (1):
- CSF1R (colony stimulating factor 1 receptor): supportive (autosomal recessive, Orphanet) PMID:30982608 PMID:30982609
